Organism: Danio rerio
Source: Alliance of Genome Resources disease annotations
Evidence codes: IEA electronic annotation

Associated genes (1):
- acer3 (alkaline ceramidase 3): implicated via orthology, IEA based on ACER3 (Hsa)

Disease: early childhood-onset progressive leukodystrophy
A leukodystrophy characterized by infantile onset of stagnation and regression of motor and language development progressing to complete lack of communication and purposeful movement that has material basis in homozygous mutation in the ACER3 gene on chromosome 11q13.
Identifier: DOID:0070744
Synonyms: ACER3-related condition; alkaline ceramidase 3 deficiency; early childhood-onset progressive leukodystrophy; PLDECO
Parent terms: is a autosomal recessive disease; is a leukodystrophy
